Organism: Homo sapiens
Source: Enrichr library Virus-Host PPI P-HIPSTer 2020
Set type: human proteins that interact, or are predicted to interact, with a virus or viral protein
Resource: http://phipster.org/

Genes (39):
EP300 DIAPH1 DAAM1 MEX3C BAG3 PALLD HSPA5 VARS1 HSP90AB1 PDE4D STAT1 YLPM1 WASF1 FMNL1 FBXO11 DTX3 EZR SRC STAT3 ARHGEF11 FASLG GRB2 ESR1 DIDO1 ENAH
SQSTM1 EVL RAPH1 ATM ARHGEF4 VCPIP1 SRPK2 ITGA4 PFAS AHCY CD8A HSP90AA1 FN1 EGFR

Gene list: Monkeypox virus bifunctional DNA-dependent RNA polymerase subunit rpo30/intermediate-gene transcription factor VITF1
